# Nucleic Acid Hydrolysis  iModulon

Organism: Mycobacterium tuberculosis H37Rv
Source: iModulonDB, dataset modulome
Method: independent component analysis of an RNA expression compendium
Expression variance explained: 0.30%

Member genes:
- vapB15 (Rv2009): antitoxin VapB15 [Transcription]
- Rv2816c: CRISPR-associated endoribonuclease Cas2 [Replication, recombination and repair]
- Rv2817c: CRISPR-associated endonuclease Cas1 [Replication, recombination and repair]
- Rv2818c: CRISPR-associated protein Csm6 [Function unknown]
- Rv2819c: CRISPR type III-associated RAMP protein Csm5 [Replication, recombination and repair]
- Rv2820c: CRISPR type III-associated RAMP protein Csm4 [Replication, recombination and repair]
- Rv2821c: CRISPR type III-associated RAMP protein Csm3 [Replication, recombination and repair]
- Rv2822c: CRISPR type III-associated protein Csm2 [Replication, recombination and repair]
- Rv2823c: CRISPR-associated protein Cas10/Csm1 [Translation, ribosomal structure and biogenesis]
- Rv2824c: CRISPR-associated endoribonuclease Cas6 [Replication, recombination and repair]
- Rv2837c: bifunctional oligoribonuclease/PAP phosphatase NrnA [Translation, ribosomal structure and biogenesis]

Function: iModulon enriched with the Nucleic Acid Hydrolysis KEGG pathway
Category: Nucleic Acids
Overlap with the known regulon: precision 100%, recall 7%
